gamma-delta T cell differentiation (GO:0042492)
Rattus norvegicus, miEAA, GO Annotations indirect mature

microRNAs (1):
rno-miR-542-3p
